Corticosterone
Homo sapiens, Harmonizome dataset HMDB Metabolites of Enzymes

A 21-hydroxy steroid that is consists of pregn-4-ene substituted by hydroxy groups at positions 11 and 21 and oxo groups at positions 3 and 20. Corticosterone is a 21-carbon steroid hormone of the corticosteroid type produced in the cortex of the adrenal glands. (Chemical Entities of Biological Interest Ontology, CHEBI_16827)

Link: http://www.hmdb.ca/metabolites/HMDB01547
Set type: metabolite
Association: protein-metabolite associations by manual literature curation
Measurement: association by literature curation

Genes (8):
- AKR1D1 (aldo-keto reductase family 1 member D1)
- CYP11B1 (cytochrome P450 family 11 subfamily B member 1)
- CYP11B2 (cytochrome P450 family 11 subfamily B member 2)
- CYP21A2 (cytochrome P450 family 21 subfamily A member 2)
- DEFA4 (defensin alpha 4)
- HSD11B1 (hydroxysteroid 11-beta dehydrogenase 1)
- HSD11B2 (hydroxysteroid 11-beta dehydrogenase 2)
- NR3C2 (nuclear receptor subfamily 3 group C member 2)
